Organism: Homo sapiens
Source: TISSUES (Jensen lab), knowledge channel; confidence from 1 to 5
Aspect: BrendaTissueOBO

Genes annotated directly: confidence 4, UniProtKB-RC (51):
- ABCF3 (ATP binding cassette subfamily F member 3)
- AEBP1 (AE binding protein 1)
- AGER (advanced glycosylation end-product specific receptor)
- ANAPC15 (anaphase promoting complex subunit 15)
- ARID5B (AT-rich interaction domain 5B)
- ATF2 (activating transcription factor 2)
- CACNA1C (calcium voltage-gated channel subunit alpha1 C)
- CLCN2 (chloride voltage-gated channel 2)
- CLCN3 (Cl-/H+ antiporter 3)
- CLCN5 (Cl-/H+ antiporter 5)
- CLCN6 (Cl-/H+ antiporter 6)
- CTNNBL1 (catenin beta like 1)
- CTSF (cathepsin F)
- CYP26B1 (cytochrome P450 family 26 subfamily B member 1)
- DENND1A (DENN domain containing 1A)
- DLC1 (DLC1 Rho GTPase activating protein)
- ELAC1 (elaC ribonuclease Z 1)
- GNAO1 (G protein subunit alpha o1)
- GPBP1 (GC-rich promoter binding protein 1)
- H0YN99_HUMAN
- HEXIM1 (HEXIM P-TEFb complex subunit 1)
- KCNMA1 (potassium calcium-activated channel subfamily M alpha 1)
- KCNMB1 (potassium calcium-activated channel subfamily M regulatory beta subunit 1)
- KCNN2 (potassium calcium-activated channel subfamily N member 2)
- KCNN4 (potassium calcium-activated channel subfamily N member 4)
- LMAN2 (lectin, mannose binding 2)
- LRFN3 (leucine rich repeat and fibronectin type III domain containing 3)
- MAFF (MAF bZIP transcription factor F)
- MAPK6 (mitogen-activated protein kinase 6)
- P2RX1 (purinergic receptor P2X 1)
- P4HA3 (prolyl 4-hydroxylase subunit alpha 3)
- PDZD11 (PDZ domain containing 11)
- PHF10 (PHD finger protein 10)
- PKD1L1-AS1 (PKD1L1 antisense RNA 1)
- PPP1R14A (protein phosphatase 1 regulatory inhibitor subunit 14A)
- PRPF40A (pre-mRNA processing factor 40A)
- RYR1 (ryanodine receptor 1)
- RYR2 (ryanodine receptor 2)
- RYR3 (ryanodine receptor 3)
- SIKE1 (suppressor of IKBKE 1)
- SLC14A1 (solute carrier family 14 member 1 (Kidd blood group))
- SMTN (smoothelin)
- SON (SON DNA and RNA binding protein)
- TCEAL4 (transcription elongation factor A like 4)
- TCTN1 (tectonic family member 1)
- TENT2 (terminal nucleotidyltransferase 2)
- TJP2 (tight junction protein 2)
- TMEM156 (transmembrane protein 156)
- TPM4 (tropomyosin 4)
- VCAN (versican)
- YWHAG (tyrosine 3-monooxygenase/tryptophan 5-monooxygenase activation protein gamma)

Term: smooth muscle
Muscle tissue that lacks cross striations, that is made up of elongated spindle-shaped cells having a central nucleus, and that is found in vertebrate visceral structures (as the stomach and bladder) as thin sheets performing functions not subject to conscious control by the mind and in all or most of the musculature of invertebrates other than arthropods.
Identifier: BTO:0001260
Parent terms: is a muscle; part of vertebrate muscular system
Child terms with annotated genes: arterial smooth muscle (5); intestinal muscle (2); myometrium (10); vascular smooth muscle (17); aortic smooth muscle (7); umbilical smooth muscle (1); urinary bladder smooth muscle (1); smooth muscle cell (1)
